# DET1

Organism: Homo sapiens
Source: Enrichr library BioPlex 2017
Set type: proteins that physically interact with the named protein or belong to its complex
Resource: http://bioplex.hms.harvard.edu/

Genes (25):
COP1, COPS2, COPS3, COPS4, COPS5, COPS6, COPS7A, COPS7B, CUL4A, CUL4B, DDA1, DDB1, ETV1, ETV5, FOS, FOSL2, GPS1, HSPA8, JUNB, STK40, TRIB1, TRIB2, UBE2E1, UBE2E2, UBE2E3
